Lymphatic endothelial cell, Ovary, Ovarian Cancer
Homo sapiens, CellMarker 2.0

Cell Ontology: CL:0002138
Papers: Role of tumor-associated lymphatic endothelial cells in metastasis: a study of epithelial ovarian tumor in vitro. Cancer science 2009 (PMID 20028387)
Tissue: Ovary
Condition: Ovarian Cancer

Marker genes (5):
- FLT4 (fms related receptor tyrosine kinase 4): reported as VEGFR-3; experiment (PMID 20028387)
- LYVE1 (lymphatic vessel endothelial hyaluronan receptor 1): reported as LYVE-1; experiment (PMID 20028387)
- PECAM1 (platelet and endothelial cell adhesion molecule 1): reported as CD31; experiment (PMID 20028387)
- Podoplanin: experiment (PMID 20028387)
- PROX1 (prospero homeobox 1): experiment (PMID 20028387)
